ZNF436 (zinc finger protein 436)
Homo sapiens, ChEA3 tissue library, muscle

Content: genes co-expressed with the factor in samples of this tissue

Co-expressed genes (299):
ZNF704, KIDINS220, ERBB4, GAB1, MKRN1, STRN, MTUS2, TBX20, ZNF418, DENND5B, RBFOX2, ALPK2, ZNF12, SAMTOR, MARK1, SPHKAP, MPDZ, SLC8A1, ERBB2, ZNF521, CSRNP3, CACNB2, COL21A1, TMEM245, EPB41L3,
NAB1, PLCXD3, RP11-415I12.2, PRDM11, IGSF3, NEBL, MCC, RUNX1T1, BMP5, FBN2, RYR2, PDGFD, KCNJ5, FREM2, SIPA1L2, ADAMTS19, ITSN2, TRIM24, NCOA2, PPP1R13B, GJA3, PTPRD, CCDC141, CAMK2D, GUCY1A1,
IL17RD, TNFRSF19, ZMYM2, KLHL13, SDK2, DIP2B, ZBTB5, AASS, PALM2AKAP2, SYDE2, PROX1, ARHGAP42, RNF150, ADGRL3, SPSB4, EMILIN2, MATN2, ZNF84, EXOC6B, XPR1, ZNRF3, RAPGEF2, CCDC8, LGR4, CXXC4,
RIMKLB, ABLIM1, PKP2, PANK3, DUSP16, CORIN, FGF18, MBTD1, MAPK4, BMPR1A, ZBTB34, MYBPC3, CACHD1, FHOD3, ATXN7L3B, LAPTM4B, PLN, MAN1C1, MYL4, LRP6, LMBR1, SORCS3, STOX2, ZNF211, TSPYL3,
ZBTB10, KDM3A, KDM6A, OBSL1, GPRIN3, KIF26B, ISOC1, TGIF2, MATR3, NUDT4, MYZAP, MEF2A, VPS45, GCNT2, ETV1, NHSL1, FBH1, ABAT, ACVR2B, FXYD6, WEE1, USP28, EPM2AIP1, UBXN2B, HMGCLL1,
TIA1, RBM20, COL11A2, KCNH2, KLHDC8B, BTRC, GPR37, ZNF292, PPP1R12B, EDA, ST6GAL1, DNAJC5G, ZFYVE16, CCNT2, NREP, HCN4, ZBTB46, CXADR, ZNF606, MIB1, TOP2B, CELSR1, MYCN, DPY19L4, CTPS2,
PPP2R5A, BMP7, ZNF33B, PRKCZ, KDM3B, TTC28, CERS4, ADGRB2, MARCHF11, CYFIP2, RNF19A, CASD1, GCOM1, PBX1, PDE6B, SLC30A3, LRBA, HEATR5B, LDHB, RIMKLA, ARHGAP5, EZR, LMO4, GTF2I, PWWP3B,
DNAJC6, MLLT10, MARCHF7, PNMA8A, CIMAP3, CACNA1C, MAP3K1, ZSCAN18, SEPTIN5, CGNL1, OGDHL, KLHL3, MYLK3, ARL5B, NAALAD2, NOD1, NDN, PCDHAC1, TRIM2, MTHFR, ESRRG, CAB39L, MAT1A, ZFR, ITGA9,
DPY19L2, NLGN3, PLEKHA7, RAB3IP, MAGI1, RLF, SLK, HIF3A, PCDH20, GRID1, ICA1, DLG3, SH3GL3, MIR1915HG, NSD1, OSBPL9, TET1, NLGN1, WDR48, QPRT, SF3B1, ZNF711, SMAD9, CLGN, VCAM1,
MAGED2, ASXL3, USP22, ZMYM3, MED12L, MALT1, CDK8, EFNB3, TANC1, CEP57, CPVL, EHD4, MATCAP2, ZNF608, DCP2, DENND5A, SETDB1, KIFAP3, TBL1XR1, VPS54, INTS6L, ADGRL1, GPR22, MMP15, DPY19L2P1,
HEY2, TP53BP1, PGM5, SPTBN1, MYL7, PPP1R9A, TBX10, SYT9, MAPK1, ZNF254, PJA1, KIF21A, ARHGAP31, HEPH, DCHS1, ARID2, LCORL, SORBS2, TRIM33, FAAH2, POPDC2, ARHGEF9, MLLT3, GOLIM4, H2BC9,
SLC27A6, KCNIP4, TNNI3K, CACNA1G, LRATD2, RC3H2, B3GALNT1, SUDS3, ZC4H2, RNF38, RASSF5, PHIP, ATE1, MYOCD, FBXO38, TMEM200C, ANKRD50, PLXNA4, FGF12, PIAS1, EPHA4, DOP1A, NAP1L3, ZKSCAN8
